Organism: Rattus norvegicus
Source: Gene Ontology annotations
Aspect: biological process
Evidence codes: IEA electronic annotation; ISO sequence orthology

Genes annotated directly (1):
- Dusp10 (dual specificity phosphatase 10): involved in, IEA; ISO

GO term: negative regulation of epithelium regeneration
Any process that stops, prevents or reduces the frequency, rate or extent of epithelium regeneration.
Identifier: GO:1905042
Synonyms: down regulation of epithelium regeneration; down regulation of regeneration of epithelium; down-regulation of epithelium regeneration; down-regulation of regeneration of epithelium; downregulation of epithelium regeneration; downregulation of regeneration of epithelium
Parent terms: is a negative regulation of developmental growth; is a regulation of epithelium regeneration
Regulates: negatively regulates epithelium regeneration
